cell proliferation in midbrain (GO:0033278)
Danio rerio, FishEnrichr library GO Biological Process GeneRIF

Set type: genes linked to the term through PubMed papers that mention both

Genes (12):
- brd2a (bromodomain containing 2a)
- fgf16 (fibroblast growth factor 16)
- klf8 (KLF transcription factor 8)
- met (MET proto-oncogene, receptor tyrosine kinase)
- mt2 (metallothionein 2)
- mtbl (metallothionein-B-like)
- ogg1 (8-oxoguanine DNA glycosylase)
- pax6a (paired box 6a)
- pcdh19 (protocadherin 19)
- shha (sonic hedgehog signaling molecule a)
- stmn4 (stathmin-like 4)
- tp53 (tumor protein p53)
